# PMC3766266-1476-4598-12-70-S2.xlsx-DePreterMcArdleWilzén 24 Up-GeneID

Organism: Homo sapiens
Source: Enrichr library Rummagene signatures
Set type: gene sets mined from supplementary tables of open-access papers
Resource: https://rummagene.com/

Labelled up (243):
COBL, EPB41L2, ZCCHC24, NDRG2, ARPC1B, MXRA8, GBP3, DHRS3, EDNRB, RHBDF1, GAS2L1, ARID5B, IGFBP6, TNXA, PXDC1, SRPX2, ITSN1, ITPR3, LMTK1, CAPN3, GBP2, PTN, PALM2AKAP2, CTSO, FEZ1,
TSPAN8, CRISPLD2, SASH1, SAMHD1, RGL1, RAB20, NRXN3, CBR1, SOWAHC, TULP3, PCSK5, AKR1C2, FXYD1, S100A6, PLOD3, PFKFB3, ASPA, CALCA, TPCN1, ITGA6, MAMLD1, TACC1, THBS4, HHAT, TFAP2A,
DENND2B, TNFRSF10B, NR4A2, TENT5A, SRPX, NRXN1, TNFRSF1A, TNFRSF10A, ITGA7, GABARAPL3, ST6GALNAC2, MBP, ARHGEF10, ITGB8, LGALS1, IFITM2, OLFML3, PON2, CCND2, MYOF, AHR, SLC15A3, ANXA2, SPTBN1, CD99,
ABLIM3, TGFBI, SYNGR1, KANK2, CRYAB, NEFH, PPT2, MIA, ABCA8, VAMP5, ZNF536, NCOR2, RXRA, PLCE1, AKR1C4, COPZ2, HEPH, BACE2, PDZD2, S100B, PIEZO1, HLA-DMB, TFE3, LGI1, C1R,
MICALL2, TIMP3, PLLP, PDE4A, C2CD2, PER1, ADAM23, SFRP4, MAP4, GPC3, ANXA1, S100A10, GPM6B, MPZ, RARRES2, ARHGAP15, GNG12, RAB31, GLI3, PRELP, COL9A3, TNFRSF10C, LAMA2, NOTCH1, FMO2,
TNFRSF12A, LGALS3, ARHGEF6, ACP6, FSTL3, AAMDC, CDH19, SEMA3B, C1S, MAL, ECHDC2, FOLR2, CD74, SQSTM1, TMEM140, FBLN2, GAS7, CEBPB, ENDOD1, TPP1, STAT6, LPL, SOX10, BLVRB, FOLR3,
CHL1, WARS1, PLP1, NRN1, IL13RA1, COL14A1, FOSL2, PAMR1, IGSF1, IGF1, ATP1A2, KLF9, CFI, FERMT2, OSBPL1A, WLS, SYDE1, WIPI1, LTBP4, AVPI1, PTX3, C3AR1, OLFML2A, MT2A, PLSCR3,
ERBB3, AKR1C3, SERPINA3, CRLF1, PMP2, TGIF2, TGFBR3, PDLIM4, YBX3, FLNB, SNCA, METRN, SSPN, CADM3, BAG3, MYOT, FOXO1, INSIG1, CLU, CAVIN3, AKAP13, IFITM3, AKR1C1, TMEM109, CYP1B1,
APOD, TNS1, AXL, ANXA11, NBN, EGFR, IGFBP4, GRB14, CFH, FGL2, GABARAPL1, PDGFRL, MT1X, NIBAN1, ANGPTL7, SDC4, LAMB2, CAVIN1, EMP2, ITGB4, PTPRZ1, LAMC1, FST, MAPKAPK2, ANXA2P2,
PLAAT3, CFLAR, HLA-DMA, GBP1, AHNAK, VWA5A, ITIH5, TMC6, STARD13, CEBPD, TNFRSF10D, ADCY3, SERPINF1, TNXB, NQO1, ATOSB, SRGN, FAM114A1

Study: PMC3766266
